regulation of DNA repair
Rattus norvegicus, Gene Ontology annotations

Any process that modulates the frequency, rate or extent of DNA repair.

Identifier: GO:0006282
Parent terms: is a regulation of DNA metabolic process; is a regulation of cellular response to stress
Regulates: regulates DNA repair
Child terms with annotated genes: regulation of mismatch repair (4); negative regulation of DNA repair (40); positive regulation of DNA repair (124); regulation of single strand break repair (2); regulation of base-excision repair (5); regulation of double-strand break repair (128); regulation of nucleotide-excision repair (7)
Aspect: biological process
Evidence codes: IBA biological aspect of ancestor; IEA electronic annotation; ISO sequence orthology; ISS sequence or structural similarity

Genes annotated directly (7):
- Ier3 (immediate early response 3): acts upstream of or within, ISO
- Parg (poly (ADP-ribose) glycohydrolase): involved in, IEA; IBA
- Whr1 (winged helix repair factor 1): involved in, IBA
- Bkgd (beta-keto-L-gulonate decarboxylase): involved in, ISS; IEA; ISO
- Radx (RPA1 related single stranded DNA binding protein, X-linked): involved in, IBA
- Suv39h1 (SUV39H1 histone lysine methyltransferase): acts upstream of or within, ISO
- Usp1 (ubiquitin specific peptidase 1): involved in, IEA; ISS; ISO

Genes annotated directly: involved in, IEA; ISO (6):
Ino80, Ino80c, Ino80d, Nfrkb, Ruvbl2, Sgf29

Genes annotated directly: involved in, ISO (13):
Actl6a, Actr5, Actr8, Cdk9, Ino80b, Mcrs1, Riox1, Ruvbl1, Setd7, Sirt7, Tfpt, Uchl5, Yy1

Further genes annotated to more specific terms (161):
Abl1, Abraxas1, Actb, Actr2, Ager, Apbb1, Arid2, Atm, Aunip, Axin2, Babam1, Babam2, Blm, Brca1, Brcc3, Brcc3dc, Brd8, C1qbp, Cbx8, Ccdc117, Cebpg, Cgas, Chek1, Crebbp, Csnk2a1,
Cul4a, Cyren, Ddx11, Dek, Dhx9, Dmap1, Dyrk1a, Egfr, Ep300, Ep400, Epc1, Epc2, Ercc6, Ercc8, Eya1, Eya2, Eya3, Fam168a, Fancb, Fbh1, Fgf10, Fh, Fignl1, Firrm, Fmn2,
Foxm1, Fus, Hdac10, Hdgfl2, Helb, Helq, Hmga2, Hmgb1, Hsf1, Ing3, Kat5, Kat7, Kdm1a, Kdm4d, Khdc3, Klhl15, Kmt5a, Kmt5b, Kmt5c, Mad2l2, Mbtd1, Meaf6, Mgmt, Mir221, Morf4l1,
Morf4l2, Mre11, Mrgbp, Mrnip, Nbn, Npas2, Nsd2, Nudt16l1, Ogg1, Ooep, Otub1, Parp1, Parp3, Parpbp, Pcna, Peli1, Pias4, Plk1, Pml, Pnkp, Polq, Pot1, Ppp4c, Ppp4r2, Ppp4r3a,
Ppp4r3b, Ppp4r3cl1, Ppp4r3cl2, Ppp4r3cl3, Prkcd, Prkcg, Prkdc, Prmt1, Rad50, Rad51, Rad51ap1, Rad52, Recql5, Rif1, Rnf126, Rnf168, Rnf169, Rnf8, Rpa2, Rps3, Rps3l1, Rtel1, Senp3, Setd2, Setmar,
Shld1, Shld2, Shld3, Sirt1, Sirt6, Skp2, Slf1, Slf2, Smchd1, Spidr, Spire1, Spire2, Terf2ip, Tex15, Tigar, Timeless, Tmem161a, Top2b, Tp53bp1, Trim28, Trrap, Twist1, Ube2n, Ube2v2, Ubqln4,
Uchl3, Uimc1, Usp51, Vps72, Was, Wdr48, Wrap53, Xrcc1, Yeats4, Zcwpw1, Zfp365
